Gene class: Elevated expression in Respiratory deuterosomal cells (cell type)
Species: Homo sapiens
Database: Human Protein Atlas

Genes (203):
- GJD4 (gap junction protein delta 4): (cell type enhanced, 1.0 nCPM)
- HMSD (histocompatibility minor serpin domain containing): (cell type enhanced, 6.2 nCPM)
- HMGB3: (cell type enhanced, 268.5 nCPM)
- GLUD1: (cell type enhanced, 546.3 nCPM)
- EZH2: (cell type enhanced, 180.4 nCPM)
- MUC20: (cell type enhanced, 24.9 nCPM)
- SLC6A14: (cell type enhanced, 136.8 nCPM)
- FAM111B: (cell type enriched, 433.3 nCPM)
- MSLN: (cell type enhanced, 215.6 nCPM)
- WNT7B: (cell type enhanced, 38.4 nCPM)
- TCHH: (cell type enhanced, 28.0 nCPM)
- MELTF: (cell type enhanced, 53.9 nCPM)
- SCGB1A1: (group enriched, 30129.5 nCPM)
- CELSR1: (cell type enhanced, 218.7 nCPM)
- FOXN4: (cell type enhanced, 54.9 nCPM)
- STIL: (cell type enhanced, 91.2 nCPM)
- ALCAM: (cell type enhanced, 1650.3 nCPM)
- SLPI: (cell type enhanced, 12518.3 nCPM)
- MYB: (cell type enhanced, 157.6 nCPM)
- ENSG00000254979: (cell type enhanced, 3.1 nCPM)
- MUC1: (cell type enhanced, 126.5 nCPM)
- BEND3: (cell type enhanced, 13.5 nCPM)
- POGLUT3: (cell type enhanced, 98.5 nCPM)
- HTR1D: (cell type enhanced, 2.1 nCPM)
- DUOXA1: (cell type enhanced, 64.3 nCPM)
- XKRX: (cell type enhanced, 17.6 nCPM)
- LRRIQ1: (cell type enhanced, 300.6 nCPM)
- C7orf57: (cell type enhanced, 46.6 nCPM)
- CCDC160: (cell type enhanced, 21.8 nCPM)
- AHR: (cell type enhanced, 106.8 nCPM)
- CYP4X1: (cell type enhanced, 68.4 nCPM)
- RTN4R (reticulon 4 receptor): (cell type enhanced, 11.4 nCPM)
- MUC16: (cell type enhanced, 634.4 nCPM)
- RIBC2: (cell type enhanced, 79.8 nCPM)
- CENPI: (cell type enhanced, 27.0 nCPM)
- PKN3 (protein kinase N3): (cell type enhanced, 23.8 nCPM)
- SIX2 (SIX homeobox 2): (cell type enhanced, 14.5 nCPM)
- HES6: (cell type enhanced, 197.0 nCPM)
- ST6GALNAC1: (cell type enhanced, 133.7 nCPM)
- ALDH1A1: (cell type enhanced, 906.0 nCPM)
- CYP4B1: (cell type enhanced, 280.9 nCPM)
- CEACAM6: (cell type enhanced, 465.4 nCPM)
- WDR49 (WD repeat domain 49): (cell type enhanced, 269.5 nCPM)
- ERN2: (cell type enhanced, 71.5 nCPM)
- SCGB3A1: (group enriched, 11754.3 nCPM)
- WFDC2: (cell type enhanced, 8385.3 nCPM)
- UPK1B: (cell type enhanced, 191.8 nCPM)
- BMAL2 (basic helix-loop-helix ARNT like 2): (cell type enhanced, 193.8 nCPM)
- SDK1: (cell type enhanced, 1462.7 nCPM)
- LOC112694756: (cell type enhanced, 8.3 nCPM)
- HES4: (cell type enhanced, 254.0 nCPM)
- NKX2-1: (cell type enhanced, 1.0 nCPM)
- GSTP1: (cell type enhanced, 4315.5 nCPM)
- CRACR2B: (cell type enhanced, 91.2 nCPM)
- PAQR4: (cell type enhanced, 105.7 nCPM)
- BPIFB1: (group enriched, 7937.4 nCPM)
- GALNT6: (cell type enhanced, 103.7 nCPM)
- GALNT5: (cell type enhanced, 81.9 nCPM)
- FOXJ1: (cell type enhanced, 150.3 nCPM)
- FGFBP1: (cell type enhanced, 322.4 nCPM)
- ADH7: (cell type enhanced, 139.9 nCPM)
- GNA14: (cell type enhanced, 167.9 nCPM)
- CDC20B (cell division cycle 20B): (cell type enriched, 3831.4 nCPM)
- DMRTA2: (cell type enhanced, 12.4 nCPM)
- PLK4: (cell type enhanced, 69.5 nCPM)
- CHERP: (cell type enhanced, 2.1 nCPM)
- FAM227A: (cell type enhanced, 79.8 nCPM)
- ZNF648: (cell type enhanced, 3.1 nCPM)
- SERPINB11: (cell type enhanced, 64.3 nCPM)
- CXCL17: (cell type enhanced, 863.5 nCPM)
- F3: (cell type enhanced, 869.7 nCPM)
- DNAAF3: (cell type enhanced, 14.5 nCPM)
- PLAC8: (cell type enhanced, 524.5 nCPM)
- VTCN1 (V-set domain containing T cell activation inhibitor 1): (cell type enhanced, 101.6 nCPM)
- OAT: (cell type enhanced, 377.3 nCPM)
- CIMIP5: (cell type enhanced, 24.9 nCPM)
- UBD: (cell type enhanced, 2.1 nCPM)
- CCNO: (cell type enriched, 995.2 nCPM)
- PRSS23: (cell type enhanced, 970.3 nCPM)
- CDK1: (cell type enhanced, 70.5 nCPM)
- LIG1: (cell type enhanced, 59.1 nCPM)
- CHST9: (cell type enhanced, 2151.0 nCPM)
- OTX1: (cell type enhanced, 9.3 nCPM)
- SLITRK6: (cell type enhanced, 64.3 nCPM)
- WNT8B (Wnt family member 8B): (cell type enhanced, 1.0 nCPM)
- SLC35A3: (cell type enhanced, 3.1 nCPM)
- ABCA12: (cell type enhanced, 35.2 nCPM)
- ENSG00000289697: (cell type enhanced, 3.1 nCPM)
- MELK (maternal embryonic leucine zipper kinase): (cell type enhanced, 41.5 nCPM)
- MBOAT1: (cell type enhanced, 170.0 nCPM)
- ACTBL2: (cell type enhanced, 1.0 nCPM)
- GOLM1: (cell type enhanced, 343.1 nCPM)
- LRIG1: (cell type enhanced, 222.9 nCPM)
- UGT2A1: (cell type enhanced, 11.4 nCPM)
- DNAH12: (cell type enhanced, 235.3 nCPM)
- LCN2: (cell type enhanced, 3496.5 nCPM)
- STMND1: (cell type enhanced, 57.0 nCPM)
- ALOX15: (cell type enhanced, 121.3 nCPM)
- PLEKHS1: (cell type enhanced, 360.7 nCPM)
- SLC4A11: (cell type enhanced, 36.3 nCPM)
- PCDHA4: (cell type enhanced, 1.0 nCPM)
- PRR15: (cell type enhanced, 90.2 nCPM)
- ADAM15: (cell type enhanced, 128.5 nCPM)
- DNAH5: (cell type enhanced, 285.1 nCPM)
- MACC1: (cell type enhanced, 458.2 nCPM)
- ECT2: (cell type enhanced, 61.2 nCPM)
- SERPINI2: (cell type enhanced, 98.5 nCPM)
- GPX8: (cell type enhanced, 64.3 nCPM)
- CTXN1: (cell type enhanced, 48.7 nCPM)
- BMPR1B (bone morphogenetic protein receptor type 1B): (cell type enhanced, 611.6 nCPM)
- LAYN: (cell type enhanced, 45.6 nCPM)
- SERTAD4: (cell type enhanced, 3.1 nCPM)
- KIF24: (cell type enhanced, 97.4 nCPM)
- NUCB2 (nucleobindin 2): (cell type enhanced, 824.1 nCPM)
- SLFN11: (cell type enhanced, 69.5 nCPM)
- KRT19: (cell type enhanced, 3589.8 nCPM)
- LHFPL7 (LHFPL tetraspan subfamily member 7): (cell type enhanced, 6.2 nCPM)
- REELD1: (cell type enhanced, 3.1 nCPM)
- RASSF9: (cell type enhanced, 66.3 nCPM)
- DMRT3: (cell type enhanced, 10.4 nCPM)
- ODAD1: (cell type enhanced, 25.9 nCPM)
- ZNF564: (cell type enhanced, 1.0 nCPM)
- E2F7: (cell type enhanced, 64.3 nCPM)
- SPINK14: (cell type enhanced, 1.0 nCPM)
- ENSG00000260914: (cell type enhanced, 1.0 nCPM)
- UGT2A2: (group enriched, 1.0 nCPM)
- TNFSF10: (cell type enhanced, 322.4 nCPM)
- LYPD6B: (cell type enhanced, 203.2 nCPM)
- S100G: (cell type enhanced, 1.0 nCPM)
- CYP2S1: (cell type enhanced, 29.0 nCPM)
- CDT1: (cell type enhanced, 50.8 nCPM)
- TMEM200B: (cell type enhanced, 7.3 nCPM)
- RBBP9 (RB binding protein 9, serine hydrolase): (cell type enhanced, 38.4 nCPM)
- MCIDAS: (cell type enriched, 57.0 nCPM)
- CFAP299: (cell type enhanced, 401.2 nCPM)
- DEUP1 (deuterosome assembly protein 1): (cell type enhanced, 115.1 nCPM)
- CD38: (cell type enhanced, 95.4 nCPM)
- FOXD2: (cell type enhanced, 9.3 nCPM)
- RMI1: (cell type enhanced, 79.8 nCPM)
- CXCL6: (cell type enhanced, 261.2 nCPM)
- MYCL: (cell type enhanced, 79.8 nCPM)
- ADH1C: (cell type enhanced, 58.1 nCPM)
- SERPINB3: (group enriched, 2507.6 nCPM)
- NOS2: (cell type enhanced, 11.4 nCPM)
- RAB36 (RAB36, member RAS oncogene family): (cell type enhanced, 49.8 nCPM)
- FOXA1: (cell type enhanced, 124.4 nCPM)
- CCDC88C (coiled-coil and HOOK domain protein 88C): (cell type enhanced, 160.7 nCPM)
- TMC5: (cell type enhanced, 507.9 nCPM)
- PPP1R37: (cell type enhanced, 2.1 nCPM)
- PRMT8: (cell type enhanced, 29.0 nCPM)
- VWA2: (cell type enhanced, 41.5 nCPM)
- PLEKHG7: (cell type enhanced, 71.5 nCPM)
- ENSG00000288695: (cell type enhanced, 1.0 nCPM)
- ZNF286A: (cell type enhanced, 1.0 nCPM)
- RDH10: (cell type enhanced, 244.6 nCPM)
- SIX1: (cell type enhanced, 60.1 nCPM)
- TP73 (tumor protein p73): (cell type enhanced, 108.8 nCPM)
- HROB: (cell type enhanced, 12.4 nCPM)
- CLCA2: (cell type enhanced, 85.0 nCPM)
- CHAF1A: (cell type enhanced, 67.4 nCPM)
- SOX2: (cell type enhanced, 1.0 nCPM)
- IRX5: (cell type enhanced, 32.1 nCPM)
- KRT81: (cell type enhanced, 27.0 nCPM)
- FOXD1: (cell type enhanced, 11.4 nCPM)
- ATP12A: (group enriched, 145.1 nCPM)
- KRTAP5-9: (cell type enhanced, 1.0 nCPM)
- ATP2C2 (ATPase secretory pathway Ca2+ transporting 2): (cell type enhanced, 213.5 nCPM)
- TMPRSS4 (transmembrane serine protease 4): (cell type enhanced, 266.4 nCPM)
- DEFB4B: (cell type enhanced, 2.1 nCPM)
- CYP2F1: (group enriched, 283.0 nCPM)
- MYO5C: (cell type enhanced, 262.3 nCPM)
- EGFL6: (cell type enhanced, 20.7 nCPM)
- AC007325.2: (cell type enhanced, 3.1 nCPM)
- COX6B2: (cell type enhanced, 6.2 nCPM)
- SOX21: (cell type enhanced, 28.0 nCPM)
- CTAGE4: (cell type enhanced, 1.0 nCPM)
- MUC4: (cell type enhanced, 9.3 nCPM)
- TMEM238 (transmembrane protein 238): (cell type enhanced, 220.8 nCPM)
- CLEC19A: (cell type enhanced, 10.4 nCPM)
- HELLS: (cell type enhanced, 149.3 nCPM)
- C16orf89: (cell type enhanced, 49.8 nCPM)
- SMIM31: (cell type enhanced, 66.3 nCPM)
- CEP78: (cell type enhanced, 121.3 nCPM)
- CHD9NB: (cell type enhanced, 100.6 nCPM)
- CDH26: (cell type enhanced, 188.7 nCPM)
- MMP13: (cell type enhanced, 2.1 nCPM)
- PIK3R3: (cell type enhanced, 28.0 nCPM)
- NT5E: (cell type enhanced, 79.8 nCPM)
- CP: (cell type enhanced, 472.7 nCPM)
- EDAR (ectodysplasin A receptor): (cell type enhanced, 9.3 nCPM)
- AGR2: (cell type enhanced, 2354.2 nCPM)
- NTN1: (cell type enhanced, 353.5 nCPM)
- BRCA2: (cell type enhanced, 58.1 nCPM)
- TRIM7: (cell type enhanced, 40.4 nCPM)
- PITPNM3: (cell type enhanced, 50.8 nCPM)
- CHST6: (cell type enhanced, 27.0 nCPM)
- RPRM: (cell type enhanced, 1.0 nCPM)
- CLDN7: (cell type enhanced, 41.5 nCPM)
- ARPIN-AP3S2: (cell type enhanced, 2.1 nCPM)
- E2F8: (cell type enhanced, 22.8 nCPM)
- GPRC5A: (cell type enhanced, 682.1 nCPM)
- CHAF1B (chromatin assembly factor 1 subunit B): (cell type enhanced, 40.4 nCPM)
- TSPAN1: (cell type enhanced, 859.4 nCPM)
